# PMC5355058-oncotarget-08-12820-s004.xlsx-N1xADE-This Is A DM Gene DMPK

Organism: Homo sapiens
Source: Enrichr library Rummagene kinases
Set type: gene sets mined from supplementary tables of open-access papers
Resource: https://rummagene.com/

Genes (124):
A4GALT, ADAP1, AKAP12, ALDH1A3, ALPG, ALPI, ALPP, APC, ARHGEF4, ARNT, ATG5, AXIN2, BAX, BCL11A, BCL3, BCL6, BMF, BNIP3, CAD, CCT4, CD14, CDH2, CDKN2C, CLDN7, CTNNBIP1,
CXCL1, CXCL2, CXCL3, CYP1B1, DUSP5, DYNLRB1, EHMT2, EIF2B1, EPHB6, ERBB2, FABP5, FABP5P3, FLT1, FURIN, FZD10, GATA4, GATA5, GLI2, GLI3, GPT2, GRK3, HDAC3, HDGFL3, HOXB6, IGF2,
IGFBP3, IMMT, ING5, IPO7, IRF5, KCNA1, KIAA1217, KPNA1, KRT18, KRT7, MACROH2A1, MAD2L2, MCAM, MEFV, MFAP1, MMP9, MST1R, MYT1, NCOR2, NEK2, NKX2-3, NOXO1, NR3C1, NRG1, P4HB,
PARD6B, PCGF3, PDE6B, PDK1, PECR, PLCB1, PPFIBP2, PPM1A, PPP1CC, PRKAR1B, PRKCA, PRKCB, PRKCZ, PSMB8, PTK6, PTPN6, RAD18, RB1, RELA, RFC4, RFTN1, RORA, RPTOR, SERTAD4, SFRP1,
SFRP2, SIGIRR, SIM2, SMAD2, SMYD3, SOCS3, SOX17, SOX5, TBX5, TBXT, TFAP2A, THRA, TIMP2, TK1, TNFRSF25, TP73, TSC2, TSPAN4, TUBA4A, UPF2, VCAN, VEGFC, VHL, WSB1

Study: PMC5355058
